# dendritic cell differentiation

Organism: Rattus norvegicus
Source: Gene Ontology annotations
Aspect: biological process
Evidence codes: IBA biological aspect of ancestor; IDA direct assay; IEA electronic annotation; IMP mutant phenotype; ISO sequence orthology; ISS sequence or structural similarity

The process in which a precursor cell type acquires the specialized features of a dendritic cell. A dendritic cell is a leukocyte of dendritic lineage specialized in the uptake, processing, and transport of antigens to lymph nodes for the purpose of stimulating an immune response via T cell activation.

Genes annotated directly (12):
- Axl (Axl receptor tyrosine kinase): involved in, ISO
- Azi2 (5-azacytidine induced 2): acts upstream of or within, ISO
- Batf3 (basic leucine zipper ATF-like transcription factor 3): involved in, ISS; ISO
- Cd40lg (CD40 ligand): involved in, IMP PMID:18384807
- Csf2 (colony stimulating factor 2): involved in, IDA PMID:20628067; IDA PMID:8535150; IEA; ISO
- Flt3 (Fms related receptor tyrosine kinase 3): involved in, ISO
- Gata1 (GATA binding protein 1): acts upstream of or within, ISO
- Il4 (interleukin 4): involved in, ISO
- Irf4 (interferon regulatory factor 4): involved in, IEA
- Irf9 (interferon regulatory factor 9): involved in, IEA
- Lyn (LYN proto-oncogene, Src family tyrosine kinase): involved in, ISS; IBA; ISO
- Trpm2 (transient receptor potential cation channel, subfamily M, member 2): involved in, ISS; ISO

Genes annotated directly: involved in, IEA; ISO (4):
- Gas6 (growth arrest specific 6)
- Irf8 (interferon regulatory factor 8)
- Flt3lg (Fms related receptor tyrosine kinase 3 ligand)
- Trem2 (triggering receptor expressed on myeloid cells 2)

Further genes annotated to more specific terms (29):
Spi1 Itgb6 Psen1 Notch2 F2rl1 Batf Camk4 Ccl19 Bcl3 Relb Slamf9 Traf6 Itgb8 Ccr7 Nfkb2 Batf2 Rbpj Tgfbr2 Tgfb1 Pirb Dcstamp Gimap5 Ubd Prtn3 Dhrs2
Ltbr Cd86 Tnfsf9 Taok3

Identifier: GO:0097028
Parent terms: is a mononuclear cell differentiation
Child terms with annotated genes: follicular dendritic cell differentiation (2); plasmacytoid dendritic cell differentiation (2); myeloid dendritic cell differentiation (25); mature conventional dendritic cell differentiation (5)
